Organism: Homo sapiens
Source: Harmonizome dataset DISEASES Text-mining Gene-Disease Association Evidence Scores 2025
Set type: disease
Association: gene-disease associations from automated text-mining of biomedical literature
Measurement: association by text-mining

Genes (773):
MTOR, CRP, TNF, CD4, IL6, IL1B, MEFV, GPT, ERBB2, CSF3, EGFR, IFNA1, IFNG, CD8A, ALB, PIK3CA, MVK, IL10, IL2, DPYD, AKT1, PIK3CD, PIK3CG, PIK3CB, CXCL8,
IL1A, TRIM21, PRTN3, IL17A, IFNA2, NLRP3, HLA-B, TNFAIP3, KDR, CD274, CYP3A4, DSG3, FGFR1, IFNA17, IFIH1, FKBP1A, KIT, FGFR2, IFNA5, IFNA6, DHFR2, IFNA8, IFNA16, IFNA10, IFNA7,
IFNA4, IFNB1, IFNA21, IFNA14, IL4, IFNA13, IL18, FLT1, BRAF, RET, CSF2, DHFR, ATP12A, PIK3C3, TP53, ATP4A, TYMS, MPO, TGFB1, ACE2, TSC2, ERBB4, C3, KRAS, NOD2,
CDK4, DSG1, FLT3, PTEN, TNFRSF1A, SSB, ACE, PPL, TLR4, ERBB3, FGF7, CTLA4, STAT1, GPT2, HTN3, EGF, CD19, ESR1, TOR1A, INS, ERVW-1, PDGFRB, EIF4EBP1, KLRC4, LTF,
STAT4, PSTPIP1, NFKB1, RPS6KB1, IL23R, CYP19A1, STAT3, SNRNP70, CXCL10, TLR2, FGFR3, ALK, HAX1, EVPL, IRF3, CCL2, FLT4, ELANE, SLC37A4, IL12RB2, IL1RN, DST, FCGR3A, NLRP12, MX1,
ERAP1, FCGR3B, PDCD1, TACSTD2, TLR7, BCL2, SPAG7, PTGS2, WDR1, FOXP3, GTPBP1, JAK1, IL5, PDGFRA, COL17A1, TLR9, CASP1, MAVS, F2, TSC1, IRF7, UGT1A7, UGT1A1, FGF2, PXDNL,
NCAM1, PXDN, TNFSF13B, IL22, IGF1R, TLR3, UGT1A4, PPIG, IL10RA, CD28, UGT1A8, FGF3, F3, UGT1A10, TGM2, CASP3, ISG15, TYMP, UGT1A6, IL15, PDE4A, CD34, FGF16, CD40, FGF17,
FGF20, IL13, FGF4, FGF6, FGF22, FGF5, FGF10, NTRK1, FGF18, FGF9, SST, MYD88, CD40LG, PARP1, FGF8, PGR, PRF1, RPTOR, ICAM1, CCL5, CD80, TPMT, CEACAM5, TNFRSF8, RO60,
CAMP, CKM, CKMT2, CKB, CKMT1B, AURKA, SRC, APOH, IFNAR1, ROS1, HIF1A, TNFRSF25, GP2, CD68, ACTB, BTK, JUN, MMP9, CCR5, MET, CCL3, DHX58, IFNW1, PIK3C2A, ADA2,
JAK2, GAPDH, AXL, PTPRC, IL36RN, NRAS, PGF, RHEB, HLA-A, TYK2, CXCR4, HLA-DRB1, IGF1, TMPRSS2, CCND1, MYC, CD86, FN1, GZMB, RICTOR, CD27, CDKN2A, GCG, THBS1, IFIT1,
G6PC3, FASLG, HSPD1, DEFB4A, A2ML1, CARD14, LPIN2, ITGAM, EIF2AK2, BICC1, IL36R, MLST8, OCA2, ITIH4, NLRC4, HP, IL10RB, STAT2, EIF4E, CCL4, CCR1, VEGFB, CSF1R, SAMHD1, CXCL9,
CNOT11, TLR8, EPO, VEGFD, HSP90AA1, HDAC9, HGF, ITGB2, B2M, MAP2K1, PDCD1LG2, CARD8, MTHFR, IL17F, MTX3, ABCB1, ABL1, TNFSF11, SRSF6, IKBKE, POMC, HSP90AB1, MYOM2, IRF5, SLAMF1,
AKT1S1, BST2, IL7, NFKBIA, AURKB, FGFR4, TBK1, CDK6, GFM1, MAPKAP1, CD69, ELF4, BCR, GAST, BRCA1, GPX2, CGAS, GPX5, ABCG2, IRF8, GPX6, GPX8, SELE, JAK3, TG,
TGFA, GPX7, GPX3, DEFB103A, RSAD2, CD46, CD5, BAX, CD44, HLA-C, HTN1, CASP8, CR2, BCL2L1, NECTIN4, CHGA, SAA1, CD1C, TACC3, STATH, CD38, MMP3, CYCS, IRF9, APLP1,
ADA, CTNNB1, IL1R1, CD1A, CD1D, LPO, CYP2A6, VCAM1, TEK, PLCG2, FCGR1A, CYBB, RPS6KB2, TNFRSF10A, MUC1, DEFB1, LACC1, PTPN22, CD2, LNP1, PI3, MAPK3, FURIN, CYP2C8, KLRK1,
HLA-DQA1, AIM2, IL3, BIRC5, ERVFRD-1, ERV3-1, NUDT15, SAA2, IRAK1, CDH1, TNFRSF4, NCF4, TRAF6, ITGAL, CCR3, ANXA5, CA6, HLA-DQB1, CXCR3, CYP1A2, IFI44L, NCF1, ITK, OAS1, CD33,
AMY1B, DOCK8, IFIT2, SYK, CYP2D6, PECAM1, EIF4G1, CLEC7A, CD1E, MMP2, RAF1, SLC5A5, BRCA2, XIAP, CASP9, TLR1, TBX21, RIPK2, IRF1, UMPS, CD1B, REL, ATM, CTSB, ITGAX,
IL7R, TRAF3, HMOX1, CD276, IL33, TLR5, CXCL1, ORM1, OTULIN, C4A, EXOSC10, STING1, SELL, AKT3, SERPINC1, JAGN1, DSP, TNFRSF9, CCR7, TNFSF4, ORM2, FCGR2A, RPS6, VEGFC, CTSS,
IKBKG, PCNA, NPM1, CXCL12, DEPTOR, TPO, KNG1, AKT2, CYBC1, PPARG, CDA, KLK3, AIRE, SERPINA1, RNASEH2A, CXCL13, CD79A, IL2RA, NF1, MMP8, CHUK, IDO1, PIK3R1, INSR, UBAC2,
VIP, NCF2, LAG3, TFRC, LYN, XDH, CXCL11, ULK1, MMP1, NELFCD, TAC1, FGF23, LTA, CD83, CYP3A5, DNASE1L3, MORC3, RELA, GHRL, CXCR5, RNASEH2C, IFIT3, HAVCR2, PLEK, TRPV1,
IFI16, GOLPH3, IFNGR1, CD52, IL17RA, IFIT5, SOCS1, PLEK2, IKBKB, NLRP1, ASPG, PSMB8, RAG1, TRIM25, PTH, GSK3B, BPIFA2, IDH1, NOD1, IRS1, PRR5, DEFB4B, TBC1D7, CD209, LRBA,
HSPA4, BLK, CCL20, FAS, S100A12, TK2, CCR6, CCRL2, CYBA, MDM2, IFNL1, BECN1, ZNF569, LAMP1, MYBPH, FUT4, FER, IFI44, MCL1, RASA1, CDK2, CST4, TNFRSF13B, ERCC1, STAT5B,
IFNAR2, HRAS, ICOS, FGF13, CSF1, AGT, EIF2AK3, IL11, IL3RA, TNFRSF11B, SNRPD1, GNLY, CALR, CYP2C19, FUT2, SH2D1A, VWF, CARD9, CDH17, LOC102723407, UGT1A9, BCL2L11, ATG5, FOS, AMY2A,
G6PD, PLG, DNAH8, ADAR, AMY2B, IL9, NGF, MUC7, HMGB1, STK11, SDC1, LMBRD1, RNASEH2B, MME, TRIM33, IL12RB1, SIRT1, CSF3R, CYP2C9, MAGT1, ITPA, SSTR5, CCNL2, PRKDC, CD70,
TREX1, TNFRSF13C, CP, CDK1, SPP1, C1S, ENO1, SEC13, SSTR2, TERT, NPC1, USP18, FOLR1, TOP1, LMAN1, LEP, AURKC, ISG20, AREG, HAMP, STAT5A, MTX1, NLRX1, IDH2, HMGCR,
KITLG, SLC19A1, PLEC, ENO2, CD163, RHOA, LSM2, B3GAT1, IFI27, PPY, AR, CA9, LCK, INPP4B, IRAK4, ITGAE, CENPB, CARD11, REN, IFITM3, SGK1, CD22, RIPK1, CCL11, TAS2R5,
PIK3R2, ELN, CST1, CD207, LYST, CD55, BCL6, TCHP, SLC35A2, ZAP70, SMAD4, AP1S3, CORO1A, NPPB, PRL, CTRB2, H6PD, RAG2, ENPEP, MBL2, GATA2, NRG1, TAS1R3, CTRB1, CDC42,
HERC5, TYR, APOBEC3G, CASP7, GYPC, DPP4, IRF4, PTPN11, SERPING1, SOCS3, TRIM5, TIA1, CD247, NOTCH1, MAF, FCGR2B, TIGIT, ST3GAL4, TIMP1, EPAS1, GATA3, TRAF3IP2, UGT2B10, IL6R, H3-3B,
IL37, UGT2B15, TRPA1, TNFSF10, BMP2, EML4, CD81, NBL1, FOXO1, FGFRL1, MUC5B, CCK, TXN, RBCK1, F11R, UGT2B11, UPP2, DDX60, TNIP1, IGF2, CTSG, UGT1A5, SLPI, ERCC2, HRH2,
GFI1, UGT2A3, UGT2A2, UBA1, H3-5, UGT2B28, RNASEL, THPO, PSMB9, CCDC6, MEN1, SH2D3A, BANK1, TRNT1, DENND2B, H3C12, FLG2, H3C13, TNFRSF10B, H3-4, SYP, ARID1A, UGT2B7, COPE, TAB2,
SEC24B, SERPINE1, NFE2L2, SLC46A1, CANX, SYS1, DSC3, CTSL, ATG13, PTK2, CXCL2, CDKN1B, ADAMTS13, BAIAP2L1, CTRL, PTGS1, TRAT1, CFTR, TLR6, PVR, CARMIL2, ZC3HAV1, EPPK1

Gene list: Stomatitis
